Organism: Drosophila melanogaster
Source: FlyEnrichr library GO Biological Process 2018
Set type: genes annotated to a Gene Ontology biological process

Genes (20):
- CG33110 (uncharacterized protein)
- CG9459 (uncharacterized protein)
- sit (stuck in traffic)
- CG31522 (uncharacterized protein)
- Elo68alpha (Elongase 68alpha)
- Baldspot (baldspot)
- bond (james bond)
- CG31141 (uncharacterized protein)
- CG16904 (uncharacterized protein)
- CG9458 (uncharacterized protein)
- Elovl7 (ELOVL fatty acid elongase 7)
- CG5326 (uncharacterized protein)
- CG8534 (uncharacterized protein)
- CG30008 (uncharacterized protein)
- eloF (elongase F)
- CG17821 (uncharacterized protein)
- Elo68beta (Elongase 68beta)
- CG6660 (uncharacterized protein)
- CG31523 (uncharacterized protein)
- CG18609 (uncharacterized protein)

Set: fatty acid elongation, saturated fatty acid (GO:0019367)
